# Imino-D-Arabinitol

Organism: Homo sapiens
Source: Probes & Drugs

Targets (13):
- PYGL (glycogen phosphorylase L): biochemical pActivity 6.36; cellular pActivity 5.98
- SGA1: biochemical pActivity 6.82
- MAN2A1 (mannosidase alpha class 2A member 1): biochemical pActivity 4.4
- MAL12: biochemical pActivity 5.6
- MAL62: biochemical pActivity 5.6
- MGAM (maltase-glucoamylase): biochemical pActivity 4.26
- MAL32: biochemical pActivity 5.6
- TREH (trehalase): biochemical pActivity 4.6
- GAA (alpha glucosidase): biochemical pActivity 4.8
- MAN2C1 (mannosidase alpha class 2C member 1): biochemical pActivity 4.0
- PDGFB (platelet derived growth factor subunit B): biochemical pActivity 4.8
- AGL (amylo-alpha-1,6-glucosidase and 4-alpha-glucanotransferase): biochemical pActivity 5.08
- PYGM (glycogen phosphorylase, muscle associated): biochemical pActivity 6.41
